TAXANES
Homo sapiens, DGIdb

Targets (4):
- APP (amyloid beta precursor protein): NCI
- BIRC5 (baculoviral IAP repeat containing 5): NCI
- TNF (tumor necrosis factor): NCI
- XRCC1 (X-ray repair cross complementing 1): NCI
